Organism: Sus scrofa
Source: Gene Ontology annotations
Aspect: molecular function
Evidence codes: IBA biological aspect of ancestor

Genes annotated directly (1):
- STXBP2 (syntaxin binding protein 2): enables, IBA

GO term: syntaxin-3 binding
Binding to a syntaxin-3 SNAP receptor.
Identifier: GO:0030348
Parent terms: is a syntaxin binding
